Curated Gene Ontology annotations of one organism
Evidence codes: ISS sequence or structural similarity

NLS-dependent protein nuclear import complex (cellular component, GO:0042564)
- WCL3 (SUEL-type lectin domain-containing protein): part of, ISS
- Q7LZR7 (SUEL-type lectin domain-containing protein): part of, ISS

cortical granule (cellular component, GO:0060473)
- WCL3: located in, ISS
- Q7LZR7: located in, ISS
- WCL1 (SUEL-type lectin domain-containing protein): located in, ISS

cytoplasm (cellular component, GO:0005737)
- WCL3: located in, ISS
- Q7LZR7: located in, ISS

cytoplasmic side of plasma membrane (cellular component, GO:0009898)
- WCL1: located in, ISS

extracellular region (cellular component, GO:0005576)
- WCL1: located in, ISS

female germ cell nucleus (cellular component, GO:0001674)
- WCL3: located in, ISS
- Q7LZR7: located in, ISS

germinal vesicle (cellular component, GO:0042585)
- WCL1: located in, ISS

perivitelline space (cellular component, GO:0098595)
- WCL1: located in, ISS

galactose binding (molecular function, GO:0005534)
- WCL3: enables, ISS
- Q7LZR7: enables, ISS
- WCL1: enables, ISS

melibiose binding (molecular function, GO:1903777)
- WCL3: enables, ISS
- Q7LZR7: enables, ISS
- WCL1: enables, ISS

protein homodimerization activity (molecular function, GO:0042803)
- WCL3: enables, ISS
- Q7LZR7: enables, ISS

rhamnose binding (molecular function, GO:0033296)
- WCL3: enables, ISS
- Q7LZR7: enables, ISS
- WCL1: enables, ISS

Organism: Salvelinus leucomaenis
